# Protrusion of tongue

Organism: Homo sapiens
Source: Enrichr library DisGeNET
Set type: genes associated with a disease
Resource: https://www.disgenet.org

Genes (17):
ATRX, CCDC22, CHUK, DNMT3B, EHMT1, FAM20C, FTO, GATA1, INPP5E, MGAT2, NFIX, NRXN1, PEX1, PTH1R, TPO, UBE3A, VPS13A
